# peroxisome inheritance

Organism: Caenorhabditis elegans
Source: Gene Ontology annotations
Aspect: biological process
Evidence codes: IEA electronic annotation

The acquisition of peroxisomes by daughter cells from the mother cell after replication. In Saccharomyces cerevisiae, the number of peroxisomes cells is fairly constant; a subset of the organelles are targeted and segregated to the bud in a highly ordered, vectorial process. Efficient segregation of peroxisomes from mother to bud is dependent on the actin cytoskeleton, and active movement of peroxisomes along actin filaments is driven by the class V myosin motor protein, Myo2p.

Genes annotated directly (1):
- spg-20 (Inheritance of peroxisomes protein 1): involved in, IEA

Identifier: GO:0045033
Parent terms: is a peroxisome organization; is a organelle inheritance
